smallpox
Danio rerio, Alliance of Genome Resources disease annotations

A viral infectious disease that results in infection located in skin, has material basis in Variola virus (Orthopoxvirus variola), which is transmitted by droplets from oral, nasal or pharyngeal mucosa, transmitted by contact with the body fluids, or transmitted by fomites. The infection results in formation of lesions, first on the face, hands and forearms and later on the trunk.

Identifier: DOID:8736
Synonyms: variola; variolas
Parent terms: is a milker's nodule; is a Viral Skin Diseases
Evidence codes: IEA electronic annotation

Associated genes (3):
- irf1a (interferon regulatory factor 1a): implicated via orthology, IEA based on IRF1 (Hsa)
- irf1b (interferon regulatory factor 1b): implicated via orthology, IEA based on IRF1 (Hsa)
- mthfr (methylenetetrahydrofolate reductase (NAD(P)H)): implicated via orthology, IEA based on MTHFR (Hsa)
